Organism: Homo sapiens
Source: Human Phenotype Ontology gene annotations

Genes with this phenotype in their diseases (1):
- TGFBI (transforming growth factor beta induced): Thiel-Behnke corneal dystrophy (ORPHA:98960, very frequent); Granular corneal dystrophy type I (ORPHA:98962, very frequent)

Phenotype: Central corneal dystrophy
Identifier: HP:0007881
Parent terms: is a Central opacification of the cornea
